Gene set: MP_ABNORMAL_PULMONARY_ALVEOLUS_EPITHELIUM_MORPHOLOGY
Species: Mus musculus
Database: MSigDB 2026.2.Mm, Mammalian Phenotype Ontology
Description: any structural anomaly of the epithelial layer of the alveoli
Exact source: MP:0010898

Members (68):
Rab38, Npc2, Dnaaf3, Gli2, Sftpc, Sftpb, Errfi1, Nkx2-1, Ccn2, Mcrip1, Wfdc2, Tgfb3, Copa, Bloc1s6, Lhx4, Pthlh, Dhcr7, Pdpn, Lyz2, Nabp2, Bmper, Cited2, Npc1, Cby1, Trip11,
Lyst, Lipa, Ace2, Lamp3, Tcf21, Nos3, Snx5, Mapk6, Atg101, Cyp1a2, Epas1, Hps1, Hsd11b1, Cav1, Hbegf, Hnrnpa3, Abca12, Nr3c1, Bid, Emb, Ptges3, Wnt7b, Adgrf5, Fstl1, Hspa5,
Cebpa, Abca3, Ndst1, Trps1, Hoxa5, Hopx, Sftpd, Igf1, Rcn3, Lrrk2, Atp23, Egfr, Spag17, Golga2, Cldn18, Nfib, Gyg1, Tmem38b
